Organism: Mus musculus
Source: MSigDB 2026.2.Mm, Reactome pathways

Members (115):
Cd3g, Fcgr1, Fgr, Fyn, Hck, Ighg1, Ighg2c, Ighg3, Ighv1-11, Ighv1-12, Ighv1-15, Ighv1-16, Ighv1-18, Ighv1-19, Ighv1-20, Ighv1-22, Ighv1-23, Ighv1-24, Ighv1-26, Ighv1-31, Ighv1-34, Ighv1-36, Ighv1-37, Ighv1-39, Ighv1-4,
Ighv1-42, Ighv1-43, Ighv1-47, Ighv1-49, Ighv1-5, Ighv1-50, Ighv1-52, Ighv1-53, Ighv1-54, Ighv1-55, Ighv1-56, Ighv1-58, Ighv1-59, Ighv1-61, Ighv1-62-2, Ighv1-62-3, Ighv1-63, Ighv1-64, Ighv1-66, Ighv1-67, Ighv1-69, Ighv1-7, Ighv1-71, Ighv1-72, Ighv1-74,
Ighv1-75, Ighv1-76, Ighv1-77, Ighv1-78, Ighv1-80, Ighv1-81, Ighv1-82, Ighv1-84, Ighv1-85, Ighv1-9, Ighv11-1, Ighv11-2, Ighv12-3, Ighv14-1, Ighv14-2, Ighv14-3, Ighv14-4, Ighv15-2, Ighv3-1, Ighv3-3, Ighv3-4, Ighv3-5, Ighv3-6, Ighv3-8, Ighv4-1,
Ighv5-12, Ighv5-12-4, Ighv5-16, Ighv5-2, Ighv5-4, Ighv5-6, Ighv5-9, Ighv5-9-1, Ighv8-11, Ighv8-12, Ighv8-13, Ighv8-2, Ighv8-4, Ighv8-5, Ighv8-6, Ighv8-8, Ighv8-9, Igkv1-131, Igkv1-132, Igkv1-133, Igkv1-135, Igkv1-35, Igkv11-125, Igkv12-98, Igkv13-84,
Igkv13-85, Igkv15-103, Igkv17-121, Igkv18-36, Igkv2-109, Igkv2-137, Igkv20-101-2, Igkv8-21, Iglc1, Iglc2, Igll1, Lyn, Src, Syk, Yes1

Gene list: REACTOME_FCGR_ACTIVATION
FCGR activation
Exact source: R-MMU-2029481
